microRNA set: Medulloblastoma
Species: Homo sapiens
Database: miEAA, HMDD precursor

microRNAs (91):
- hsa-let-7f-1
- hsa-mir-106a
- hsa-mir-106b
- hsa-mir-10a
- hsa-mir-10b
- hsa-mir-124-1
- hsa-mir-124-2
- hsa-mir-124-3
- hsa-mir-125a
- hsa-mir-125b-1
- hsa-mir-125b-2
- hsa-mir-126
- hsa-mir-127
- hsa-mir-135a-1
- hsa-mir-135a-2
- hsa-mir-135b
- hsa-mir-139
- hsa-mir-143
- hsa-mir-144
- hsa-mir-145
- hsa-mir-146a
- hsa-mir-148a
- hsa-mir-153-1
- hsa-mir-153-2
- hsa-mir-17
- hsa-mir-181b-1
- hsa-mir-181b-2
- hsa-mir-181c
- hsa-mir-181d
- hsa-mir-182
- hsa-mir-1827
- hsa-mir-183
- hsa-mir-186
- hsa-mir-18a
- hsa-mir-193a
- hsa-mir-193b
- hsa-mir-199b
- hsa-mir-19a
- hsa-mir-19b-1
- hsa-mir-19b-2
- hsa-mir-203a
- hsa-mir-206
- hsa-mir-20a
- hsa-mir-21
- hsa-mir-211
- hsa-mir-218-1
- hsa-mir-218-2
- hsa-mir-219a-1
- hsa-mir-22
- hsa-mir-221
- hsa-mir-222
- hsa-mir-223
- hsa-mir-224
- hsa-mir-302b
- hsa-mir-302d
- hsa-mir-30a
- hsa-mir-31
- hsa-mir-323a
- hsa-mir-324
- hsa-mir-326
- hsa-mir-338
- hsa-mir-33b
- hsa-mir-34a
- hsa-mir-34c
- hsa-mir-361
- hsa-mir-367
- hsa-mir-373
- hsa-mir-376a-1
- hsa-mir-376a-2
- hsa-mir-376c
- hsa-mir-379
- hsa-mir-383
- hsa-mir-409
- hsa-mir-431
- hsa-mir-452
- hsa-mir-483
- hsa-mir-494
- hsa-mir-495
- hsa-mir-504
- hsa-mir-512-2
- hsa-mir-539
- hsa-mir-548d-1
- hsa-mir-548d-2
- hsa-mir-9-1
- hsa-mir-9-2
- hsa-mir-9-3
- hsa-mir-92a-1
- hsa-mir-92a-2
- hsa-mir-92b
- hsa-mir-935
- hsa-mir-96
